dolichol-linked oligosaccharide biosynthetic process
Sus scrofa, Gene Ontology annotations

The chemical reactions and pathways resulting in the formation of dolichol-linked oligosaccharide, usually by a stepwise addition of glycosyl chains to endoplasmic reticulum membrane-bound dolichol-P.

Identifier: GO:0006488
Synonyms: dolichol-linked oligosaccharide anabolism; dolichol-linked oligosaccharide biosynthesis; dolichol-linked oligosaccharide formation; dolichol-linked oligosaccharide synthesis; N-linked glycan precursor biosynthesis; N-linked glycan precursor biosynthetic process
Parent terms: is a carbohydrate derivative biosynthetic process; part of protein N-linked glycosylation
Child terms with annotated genes: dolichyl diphosphate biosynthetic process (2)
Aspect: biological process
Evidence codes: IBA biological aspect of ancestor; IEA electronic annotation

Genes annotated directly (3):
- DPM1 (dolichyl-phosphate mannosyltransferase subunit 1, catalytic): involved in, IBA
- DPM2 (dolichyl-phosphate mannosyltransferase subunit 2, regulatory): involved in, IBA
- DPM3 (dolichyl-phosphate mannosyltransferase subunit 3, regulatory): involved in, IBA

Genes annotated directly: involved in, IEA (7):
- ALG10 (ALG10 alpha-1,2-glucosyltransferase)
- ALG13 (ALG13 UDP-N-acetylglucosaminyltransferase subunit)
- ALG14 (ALG14 UDP-N-acetylglucosaminyltransferase subunit)
- ALG3 (ALG3 alpha-1,3- mannosyltransferase)
- DPAGT1 (dolichyl-phosphate N-acetylglucosaminephosphotransferase 1)
- MPDU1 (mannose-P-dolichol utilization defect 1)
- RFT1 (RFT1 homolog)

Genes annotated directly: involved in, IBA; IEA (6):
ALG11 ALG2 ALG5 ALG6 ALG8 LOC100525350

Further genes annotated to more specific terms (2):
DHDDS, NUS1
